Organism: Homo sapiens
Source: Enrichr library DisGeNET
Set type: genes associated with a disease
Resource: https://www.disgenet.org

Genes (13):
- B9D1 (B9 domain containing 1)
- COL10A1 (collagen type X alpha 1 chain)
- COL2A1 (collagen type II alpha 1 chain)
- FGFR1 (fibroblast growth factor receptor 1)
- FGFR3 (fibroblast growth factor receptor 3)
- IFT52 (intraflagellar transport 52)
- MATN3 (matrilin 3)
- MKS1 (MKS transition zone complex subunit 1)
- NPR2 (natriuretic peptide receptor 2)
- NSDHL (NAD(P) dependent 3-beta-hydroxysteroid dehydrogenase NSDHL)
- PIGY (phosphatidylinositol glycan anchor biosynthesis class Y)
- TAPT1 (transmembrane anterior posterior transformation 1)
- XRCC4 (X-ray repair cross complementing 4)

Set: Short extremities
